antennal lobe projection neuron of ALl1 lineage
Drosophila melanogaster, Alliance of Genome Resources curated wild-type expression

Antennal lobe projection neuron that derives from the lateral antennal lobe neuroblast.

Identifier: FBbt:00067362
Parent terms: is a antennal lobe projection neuron; is a BAlc lineage neuron
Child terms with annotated genes: adult antennal lobe projection neuron lPN (8)

Genes expressed here (2):
- ct (cut): (adult stage, immunohistochemistry) PMID:17276922; (pupal stage P5(ii), immunohistochemistry) PMID:17276922
- tup (tailup): (pupal stage P5(ii), immunohistochemistry) PMID:17276922

Further genes annotated to more specific terms (6):
- acj6 (abnormal chemosensory jump 6)
- Chi (Chip)
- Eaat2 (Excitatory amino acid transporter 2)
- fru (fruitless)
- Ten-a (Tenascin accessory)
- vvl (ventral veins lacking)
